Compound: WAY-630005
Species: Homo sapiens
Database: Probes & Drugs

Targets (4):
- CYP1A2 (cytochrome P450 family 1 subfamily A member 2): biochemical pActivity 4.8
- CYP2C19 (cytochrome P450 family 2 subfamily C member 19): biochemical pActivity 4.4
- CYP2C9 (cytochrome P450 family 2 subfamily C member 9): biochemical pActivity 4.4
- CYP3A4 (cytochrome P450 family 3 subfamily A member 4): biochemical pActivity 4.8
